CREB3L3 (Homo sapiens): relations recorded in MSigDB transcription factor motif sets

CREB3L3 has its expression controlled by ESRRA; HNF4A; PPARA [PMID 19710929].